Gene-disease associations from all sources, text mining included, DisGeNET
Organism: Homo sapiens

Decreased testosterone in males: PEX11B, PYROXD1
Decreased transferrin saturation: BCS1L, STEAP3
Decreased urinary copper concentration: POLG
Decreased urinary sulfate: MOCS1, SUOX
Decreased urinary urate: MOCS1
Decreased urine output: SEPSECS
Decreased/absent ankle reflexes: GJB1, PGM3, DYSF, PLA2G6
Dedifferentiated Solitary Fibrous Tumor: TP53
Deep Circumscribed Morphea: BTG3
Deep Penetrating Nevus: ALK, CTNNB1
Deep anterior chamber of eye: CHRDL1
Deep cerebral white matter hyperdensities: ZFYVE26
Deep dyslexia: LYST
Deep longitudinal plantar crease: ERCC6, PIGN
Deep pain: NGF
Deep pain on intercourse: IL15, NGF, NGFR
Deep seated dermatophytosis: CARD9
Deep vein thrombosis of lower limb: MMP1, MMP2
Deep white matter hypodensities: TREX1, SAMHD1
Deep-set nails: EZH2, HRAS, EED, SUZ12, NSD1
Defect of articular cartilage: FGF2, NGFR
Defective B cell activation: CASP8
Defective B cell differentiation: ATM
Defective T cell proliferation: WIPF1
Defective Thyroglobulin Synthesis: TG, TPO
Defective production of NFKB1-dependent cytokines: NFKBIA
Defensive aggression: AVP
Deficiency anemias: EPO, NUCB2, ABCD4, TCN2, HAMP
Deficiency of 3-oxoacid CoA-transferase: OXCT1
Deficiency of Cobalamin G: MTR, MTRR, ABCD4
Deficiency of Platelet Glycoprotein 1b: GP1BA, GP1BB, GP9
Deficiency of Uroporphyrinogen III Synthase: UROS, GATA1, HMBS
Deficiency of acetyl-CoA acyltransferase (disorder): ACAT1, ACAT2
Deficiency of acetylcholinesterase: COLQ, FGFR3, G6PD, UBL4A, DOK7
Deficiency of adenylate kinase: AK1
Deficiency of aldehyde oxidase: MOCS1
Deficiency of aminopeptidase: ZNF185
Deficiency of bisphosphoglycerate mutase: BPGM, G6PD
Deficiency of cathepsin C: CTSC
Deficiency of cathepsin D: GRN
